Disease: Alcohol-Induced Disorders, Nervous System
Species: Homo sapiens
Database: Rat Genome Database disease ontology annotations
Description: Acute and chronic neurologic disorders associated with the various neurologic effects of ETHANOL. Primary sites of injury include the brain and peripheral nerves.
Identifier: DOID:9007727
Synonyms: Alcohol Abuse, Nervous System; Ethanol Induced Nervous System Disorders; Ethyl Alcohol Abuse Neurologic Syndromes
Parent terms: is a toxic encephalopathy; is a Alcohol-Related Disorders
Child terms with annotated genes: alcoholic neuropathy (5); alcohol-induced mental disorder (51); Alcohol Withdrawal Delirium (5); Alcohol Withdrawal Seizures (6); Alcohol Amnestic Disorder (2)
Evidence codes: EXP inferred from experiment; ISO sequence orthology

Genes annotated directly (2):
- AIF1 (allograft inflammatory factor 1): ISO PMID:18585922
- CIRBP (cold inducible RNA binding protein): EXP from CTD PMID:24223948

Further genes annotated to more specific terms (62):
- TLR4 (toll like receptor 4)
- ANK3 (ankyrin 3)
- DIO3 (iodothyronine deiodinase 3)
- MECP2 (methyl-CpG binding protein 2)
- NOS1 (nitric oxide synthase 1)
- NR3C2 (nuclear receptor subfamily 3 group C member 2)
- CCK (cholecystokinin)
- CRHR1 (corticotropin releasing hormone receptor 1)
- HDAC4 (histone deacetylase 4)
- ARHGEF10 (Rho guanine nucleotide exchange factor 10)
- RHOA (ras homolog family member A)
- PER2 (period circadian regulator 2)
- UBE3A (ubiquitin protein ligase E3A)
- RPS6KA1 (ribosomal protein S6 kinase A1)
- RASGRF1 (Ras protein specific guanine nucleotide releasing factor 1)
- BPIFA1 (BPI fold containing family A member 1)
- HSD11B2 (hydroxysteroid 11-beta dehydrogenase 2)
- SLC29A1 (solute carrier family 29 member 1 (Augustine blood group))
- GABRG2 (gamma-aminobutyric acid type A receptor subunit gamma2)
- CACNA1D (calcium voltage-gated channel subunit alpha1 D)
- GRIN2B (glutamate ionotropic receptor NMDA type subunit 2B)
- POMC (proopiomelanocortin)
- C5 (complement C5)
- CAMK2A (calcium/calmodulin dependent protein kinase II alpha)
- ALDH2 (aldehyde dehydrogenase 2 family member)
- GABRB3 (gamma-aminobutyric acid type A receptor subunit beta3)
- SETD7 (SET domain containing 7, histone lysine methyltransferase)
- NGF (nerve growth factor)
- PTGS2 (prostaglandin-endoperoxide synthase 2)
- NR3C1 (nuclear receptor subfamily 3 group C member 1)
- SLC6A3 (solute carrier family 6 member 3)
- APOE (apolipoprotein E)
- PDYN (prodynorphin)
- CAT (catalase)
- NPY5R (neuropeptide Y receptor Y5)
- IGF1 (insulin like growth factor 1)
- FOXO4 (forkhead box O4)
- MIR326 (microRNA 326)
- C3 (complement C3)
- HDAC2 (histone deacetylase 2)
- DNMT3B (DNA methyltransferase 3 beta)
- PTEN (phosphatase and tensin homolog)
- MAT2A (methionine adenosyltransferase 2A)
- HTR2A (5-hydroxytryptamine receptor 2A)
- IGF1R (insulin like growth factor 1 receptor)
- SLC25A12 (solute carrier family 25 member 12)
- OPRL1 (opioid related nociceptin receptor 1)
- PRL (prolactin)
- SLC6A4 (solute carrier family 6 member 4)
- DRD2 (dopamine receptor D2)
- AVP (arginine vasopressin)
- PNOC (prepronociceptin)
- IGF2 (insulin like growth factor 2)
- ANKK1 (ankyrin repeat and kinase domain containing 1)
- EHMT2 (euchromatic histone lysine methyltransferase 2)
- CNR1 (cannabinoid receptor 1)
- HECTD4 (HECT domain E3 ubiquitin protein ligase 4)
- GRM5 (glutamate metabotropic receptor 5)
- DNMT1 (DNA methyltransferase 1)
- OPRK1 (opioid receptor kappa 1)
- MTR (5-methyltetrahydrofolate-homocysteine methyltransferase)
- MIR7-3 (microRNA 7-3)
